BTBD9
Homo sapiens, miEAA, NPInter mature

microRNAs (2):
- hsa-miR-149-3p
- hsa-miR-30e-3p
